Cataract posterior polar 5
Homo sapiens, Enrichr library Rare Diseases AutoRIF Gene Lists

Set type: genes associated with a disease
Resource: https://amp.pharm.mssm.edu/geneshot/

Genes (23):
KIT, OTX2, SIX4, LIM2, RHO, SIX6, CAD, RHOJ, EMD, CRYAB, HSF4, PITX3, CHMP4B, CCS, OCA2, EPHA2, POLE, REN, APCS, APC, ATR, SIX1, ABO
